# ATP-dependent peptidase activity

Organism: Candida tropicalis MYA-3404
Source: Gene Ontology annotations
Aspect: molecular function
Evidence codes: IEA electronic annotation

Catalysis of the hydrolysis of peptide bonds, driven by ATP hydrolysis.

Genes annotated directly (2):
- CTRG_02620 (uncharacterized protein): enables, IEA
- PIM1 (ATP-dependent Lon protease): enables, IEA

Identifier: GO:0004176
Parent terms: is a peptidase activity; is a ATP-dependent activity
